STK32B (serine/threonine kinase 32B)
Homo sapiens, KEA3, STRING.bind library

Content: physical partners from STRING

Interacting proteins (8):
TSC22D1, TSC22D3, PRKACB, TSC22D4, PRKX, PRKACG, TSC22D2, PRKACA
